# hypotrichosis 8

Organism: Mus musculus
Source: Alliance of Genome Resources disease annotations
Evidence codes: IEA electronic annotation

A hypotrichosis has material basis in a autosomal recessive mutation of the LPAR6 gene on chromosome 13q14.2.

Associated genes (1):
- Lpar6 (lysophosphatidic acid receptor 6): implicated via orthology, IEA based on LPAR6 (Hsa)

Identifier: DOID:0110705
Synonyms: HYPT8; LAH3; localized hypotrichosis, autosomal recessive 3; LPAR6-RELATED DISORDER
Parent terms: is a autosomal recessive disease; is a hypotrichosis
